ccrt
Homo sapiens, Harmonizome dataset GeneRIF Biological Term Annotations

Set type: biological term
Association: gene-biological term associations from literature-supported statements describing functions of genes
Measurement: association by literature curation

Genes (8):
ERCC1 DPYD TK2 ASNS ANXA1 TYMS TYMP TK1
